POU3F1 (Homo sapiens): relations recorded in MSigDB transcription factor motif sets

POU3F1 controls expression of ABCC6; ACACA; ADAM23; ADCYAP1; ADNP; AKIRIN1; ANKRD28; ANXA11; ARL4A; ARRDC3; ATP5MC2; ATRX; B3GALT2; B3GLCT; BAZ2B; BEGAIN; BHLHE41; BMF; BNC2; BORCS6; BTBD3; C1orf43; C1orf87; CABP1; CACNA2D2.
POU3F1 controls expression of CACNA2D3; CALCA; CCNF; CDC42EP3; CDK14; CELF3; CEP15; CFAP251; CFAP69; CFL2; CITED2; CLVS1; CNOT1; CREBZF; CSMD3; CSTF3; CXADR; CXCL13; DCDC1; DCX; DIO2; DLG2; DMD; DOCK8-AS1; EBP.
POU3F1 controls expression of EGR2 [PMID 7935840, 9858769, 10203854, 11782409, 16311519, 18803322 and 7 more]; ELAVL2; ELAVL4; EPHA7; EPHB3; ESRRG; EXOC6; FABP1; FAM50A; FBLN5; FDX2; FES; FGFR2; FIGN; FLRT3; FN1; FOXG1; G2E3; GARRE1; GATA6; GDI1; GEMIN7; GNB1L; GPM6A; GPR171.
POU3F1 controls expression of GPX1; GRB10; GRHL2; H3-3B; HAS2; HEPH; HEY1; HMGA2; HMHB1; HOXA5; HOXB8; HOXC12; HOXC4; HOXC6; HOXD1; HOXD3; HS3ST4; HTR2C; IGF2BP3; IGFBP6; IL2; IL21; ING3; INPP4B; INTS8.
POU3F1 controls expression of IRX2; IRX2-DT; IRX3; ISL1; IZUMO1; JARID2; JAZF1; JPT2; KCNH7; KCTD15; KIF1C; KLF14; KLF5; KLHDC1; KLHL13; KMT2E; KTN1; LAMA4; LBX1; LIF; LIN28A; LMNA; LSM12; MACC1; MAP2.
POU3F1 controls expression of MAP2K5; MEIOB; MGAT4B; MGLL; MIDEAS; MLLT3; MORF4; MPP2; MRPS18B; MYO18A; NDST4; NEK6; NEUROD6; NEUROG1; NFKB2; NIPA2; NIPSNAP3B; NR2E1; NR2F2; NRXN3; NXPH4; OLIG2; OLIG3; OMD; OTX2.
POU3F1 controls expression of P4HA1; PAN2; PAX2; PAX6 [PMID 21326203, 24929964]; PCDH17; PCDH18; PCDH8; PDE4B; PDGFA; PEG10; PGRMC1; PHF21A; PHOX2B; PIK3R3; PIM1; PIPOX; PITX2; PLAGL2; PLCG2; PLXNA2; POFUT1; PORCN; PPP1R10; PRDM12; PRDX5.
POU3F1 controls expression of PRG4; PRKACB; PSMB3; PTMS; PTPRK; PURA; PURG; RAD18; RAP1GDS1; RAP2A; RCAN1; RFX3; RHOJ; RIMS1; RNF14; RTL10; RTN1; SAMM50; SCRN1; SCRT2; SDF2; SEMA5B; SEPTIN9; SESN3; SIPA1L1.
POU3F1 controls expression of SKIDA1; SLAIN1; SLC17A6; SLC1A7; SLC24A1; SLC25A3; SLC27A4; SLC43A2; SLC5A3; SLITRK2; SLITRK5; SMAD4; SMARCA2; SMOC1; SMPX; SOBP; SPMIP9; SRC; SSBP3; STAG1; STAG2; SUPT6H; TAFA1; TBX5; THAP6.
POU3F1 controls expression of THBS2; TLCD5; TLNRD1; TMEM255A; TMEM71; TMSB4X; TMSB4XP1; TMSB4XP4; TMSB4XP6; TMSB4XP8; TOB1; TRMT112; TSC22D1; TSGA13; TTC12; TTYH1; TWIST1; URM1; USP13; WAPL; WDR82; WNT4; WNT6; XPOT; ZBTB18.
POU3F1 controls expression of ZBTB37; ZEB2 [PMID 20074535]; ZFHX4; ZHX2; ZIC1; ZIC4; ZNF296; ZNF362; ZNF384; ZNF385B; ZNF532.
POU3F1 has its expression controlled by CDC5L; EGR4; GATA1; GATA2; GFI1; MYC; MYCN; SP1; TCF3; TFAP2A; TFAP2C; TFDP1; ZBTB14.